tRNA (guanine(7)-N2)-methyltransferase activity
Mus musculus, Gene Ontology annotations

Catalysis of the reaction: guanosine(7) in tRNA + S-adenosyl-L-methionine = H+ + N(2)-methylguanosine(7) in tRNA + S-adenosyl-L-homocysteine.

Identifier: GO:0160118
Parent terms: is a N-methyltransferase activity; is a tRNA (guanine) methyltransferase activity
Aspect: molecular function
Evidence codes: IEA electronic annotation; ISO sequence orthology

Genes annotated directly (1):
- Thumpd3 (THUMP domain containing 3): enables, IEA; ISO
